# Renal hamartoma

Organism: Homo sapiens
Source: Human Phenotype Ontology gene annotations

A disordered proliferation of mature tissues that are native to the kidneys.

Genes with this phenotype in their diseases (2):
- CDC73 (cell division cycle 73): Parathyroid carcinoma (ORPHA:143, occasional); Hyperparathyroidism-jaw tumor syndrome (ORPHA:99880, occasional)
- DIS3L2 (DIS3 like 3'-5' exoribonuclease 2): Perlman syndrome (OMIM:267000)

Further genes annotated to more specific terms (6):
- MVK (mevalonate kinase)
- TSC1 (TSC complex subunit 1)
- TSC2 (TSC complex subunit 2)
- IFNG (interferon gamma)
- CDKN1B (cyclin dependent kinase inhibitor 1B)
- CIROZ (ciliated left-right organizer protein containing ZP-N domains)

Identifier: HP:0008696
Parent terms: is a Renal neoplasm; is a Hamartoma
Child terms with annotated genes: Renal angiomyolipoma (6)
